regulation of lamellipodium assembly
Xenopus tropicalis, Gene Ontology annotations

Any process that modulates the rate, frequency or extent of the formation of a lamellipodium, a thin sheetlike extension of the surface of a migrating cell.

Identifier: GO:0010591
Parent terms: is a regulation of plasma membrane bounded cell projection assembly; is a regulation of lamellipodium organization
Regulates: regulates lamellipodium assembly
Child terms with annotated genes: positive regulation of lamellipodium assembly (2)
Aspect: biological process
Evidence codes: IBA biological aspect of ancestor

Genes annotated directly (2):
- twf1 (twinfilin actin binding protein 1): involved in, IBA
- twf2 (twinfilin actin binding protein 2): involved in, IBA

Further genes annotated to more specific terms (2):
- rac2 (Rac family small GTPase 2)
- akirin1 (akirin 1)
